enoyl-[acyl-carrier-protein] reductase (NADH) activity
Escherichia coli K-12, Gene Ontology annotations

Catalysis of the reaction: a 2,3-saturated acyl-[ACP] + NAD+ = a (2E)-enoyl-[ACP] + H+ + NADH.

Identifier: GO:0004318
Parent terms: is a enoyl-[acyl-carrier-protein] reductase [NAD(P)H] activity
Aspect: molecular function
Evidence codes: EXP inferred from experiment; IBA biological aspect of ancestor; IDA direct assay; IEA electronic annotation

Genes annotated directly (1):
- fabI (enoyl-): enables, IDA PMID:10493822; EXP PMID:10629181; EXP PMID:11007778; EXP PMID:7592873; 5 more
